# ZNF460 (zinc finger protein 460)

Organism: Homo sapiens
Source: ChEA3 tissue library, endocrine glands
Content: genes co-expressed with the factor in samples of this tissue

Co-expressed genes (300):
SMG1P3, BIRC6, SMG1, OMG, DENND4C, SMG1P1, NOTCH2, NOTCH2NLA, ALMS1, MDN1, REV3L, AC008072.1, RELL1, KRT18P57, FNDC3B, KMT2C, AC092881.1, KLHL11, ZNF805, USP24, TMEM14EP, TYRO3P, FRYL, SCAF8, FHIP1A,
LYST, SMCHD1, RALGAPA1, RPAP2, ZNF644, SFT2D2, CFAP69, BRWD1, TMPPE, ZNF808, PEAK1, SMG1P5, SMAD2, RP11-665C16.1, FAM241A, UBE3A, ZNF782, KMT2A, ZNF407, DDHD1, ARHGAP5, B4GALNT2, SPAG9, TFPI, FER,
LCLAT1, HERC1, H1-4, RNF169, PRELID1P3, RBM15, RIF1, USP9X, HIVEP2, DYRK1A, TAS2R30, PHB1P12, LNPEP, RP11-160A9.3, HECTD1, MON2, NBPF19, KIAA1328, TRRAP, RP11-17E4.1, TOGARAM1, PWWP2A, RP11-274B21.1, ZBED6, NBPF9,
BRWD3, CEP350, USP34, CAP2P1, FAM228B, ATXN1, FCF1P5, DMXL1, RIC1, BDP1, TET2, DPYD, RP5-979D14.1, RP11-508N12.3, METTL21AP1, RP11-491H9.3, PTAR1, DYNC1H1, RP11-123C21.3, MAP3K4, USP37, NF1, NOPCHAP1, ERVW-1, DDX18P1,
NUP98, UHRF2, TVP23CP1, CDK13, REST, VPS13A, AC073410.1, ULK4, MIPOL1, AHR, RLIM, RP11-631M6.3, RPL17P17, MED13L, RP11-474L11.5, TULP4, ANKRD36C, CTD-2522E6.4, REL, CTC-250P20.1, ZNF17, FAT4, RP11-812I20.2, UGGT2, FRK,
AGO3, PLCG2, ERBIN, RICTOR, NRBF2P5, TIGD1, UBE2CP1, PPP1R12A, ZNF451, CHD8, GREB1L, CEP192, CCNJP2, BNIP3P42, INO80D, TRPS1, ZNF772, RP11-950K24.2, HMGB3P14, YBX1P3, ANKRD17, APOL4, DDX18P5, RP11-293A21.2, ZNF264,
HMCN1, CTD-2339M3.1, VPS13B, NPAT, AKAP9, SETX, MKLN1, PCNX1, GOLGA4, AF131215.1, DOCK11, RGPD8, VPS13C, KDM4C, AC002400.1, GCNT7, ZNF800, BRAF, RP11-532F6.2, MFAP3, CTD-2017C7.3, INTU, STARD9, AP000769.1, KANSL1,
PPP6R3, BLOC1S6, BAZ2B, TAS2R18P, UBN2, TAS2R13, AC003989.4, RP11-311B14.1, TIMM9P2, HTR1DP1, RP11-124L9.2, NBPF10, RP11-182I10.2, RP1-168P16.3, MORC3, FOXO3, ZNF471, WDFY3, RP11-680L20.1, ASTN2, ZNF484, CDK14, RP11-75A9.3, GAPVD1, PCM1,
AP000925.2, MAPK6P3, NEDD4, RP4-620E11.4, RP11-239C9.1, ATP8A2P2, RP11-477E3.2, POTEC, TUT7, KDM6A, NR3C1, RP11-63K6.1, ADAM32, DENND4A, CDC42EP3P1, ELF2, SON, ZNF91, INSYN2A, STON2, FBXO32, AC007000.10, RP5-1041C10.3, RPSAP16, AKR1B15,
ZNF292, VPS13D, TPMTP2, ANKRD36B, GPR52, CPD, RP11-164H5.1, ANKRD20A19P, ZNF562, SHPRH, RANBP2, ASH1L, H1-2, NIPBL, RP11-225N10.3, ADAMTSL3, CHD1, MYO9A, ATP1B1P1, NFAT5, UBE4A, KIAA0825, ADAM20, TBC1D8, RP11-16E23.4,
RREB1, ZBTB20, RP1-224A6.8, CAPN7, ZNF415P1, AC074367.1, SP4, FBXL13, RP11-1070B7.3, CHD2, RP11-170L3.4, PLLP, RP11-420A21.1, TASOR2, KDM7A, RP11-393I2.2, USP32, LIN7C, LPP, FP325331.1, KPNA5, POLR3DP1, RP11-793H13.12, CHD9, SNTB2,
BACH1, RALGAPA1P1, SLC25A39P1, RP5-1021I20.4, ZNF236, GPATCH2L, RP5-1042K10.12, RP11-673D15.8, FBXO15, CCDC144A, CELF1, FBXW7, MYCBP2, FSIP2, EXOC8, RTTN, POLHP1, DDX6, AP002962.1, FAT1, RP11-312B8.2, ANKHD1, RSU1P3, ZBTB10, NUFIP2
